# KIT (KIT proto-oncogene, receptor tyrosine kinase)

Organism: Homo sapiens
Source: KEA3, PhosphoSitePlus 2021 library
Content: substrates from PhosphoSitePlus

Substrates (4):
- KIT (KIT proto-oncogene, receptor tyrosine kinase)
- LAT2 (linker for activation of T cells family member 2)
- SLA (Src like adaptor)
- PHB1 (prohibitin 1)
